GO term: recycling endosome to Golgi transport
Species: Mus musculus
Database: Gene Ontology annotations
Description: The directed movement of substances from recycling endosomes to the Golgi.
Identifier: GO:0071955
Parent terms: is a retrograde transport, endosome to Golgi; is a Golgi vesicle transport
Aspect: biological process
Evidence codes: IBA biological aspect of ancestor; IEA electronic annotation; ISO sequence orthology; ISS sequence or structural similarity

Genes annotated directly (2):
- Gcc2 (GRIP and coiled-coil domain containing 2): involved in, ISS; IBA; IEA; ISO
- Tbc1d14 (TBC1 domain family, member 14): involved in, ISO
